Organism: Homo sapiens
Source: Harmonizome dataset GO Biological Process Annotations 2025
Set type: biological process
Association: gene-biological process associations from curated gene annotations
Measurement: association by literature curation

Genes (13):
GATA1 JAGN1 LBR CLPB LEF1 SRP54 CEBPE STAT5A TAL1 CSF3 CEBPA LYN CBFA2T3

Set: granulocyte differentiation
The process in which a myeloid precursor cell acquires the specialized features of a granulocyte. Granulocytes are a class of leukocytes characterized by the presence of granules in their cytoplasm. These cells are active in allergic immune reactions such as arthritic inflammation and rashes. This class includes basophils, eosinophils and neutrophils. (Gene Ontology, GO_0030851)
Link: http://amigo.geneontology.org/amigo/term/GO:0030851
